Organism: Mus musculus (genes given as human orthologs)
Source: Harmonizome dataset MPO Gene-Phenotype Associations
Set type: phenotype
Association: gene-phenotype associations from phenotyping studies of knockout mice
Measurement: association by various assays depending on phenotype

Genes (440):
ABCA3, ABCA4, ABCG1, ACACB, ACER1, ACKR3, ACOT11, ACOT13, ACSS1, ACTB, ACVR2B, ADA, ADAM17, ADIPOQ, ADRA2B, ADRB2, AGPAT2, AGRP, AGTR2, AKAP9, AKT1, ALDH1A2, ALX1, AMER1, AMPD3,
ANGPTL2, ANGPTL6, ANO1, APEX1, APLN, ARG1, ARHGEF4, ARRDC3, ASL, ASNS, ATF2, ATOH1, ATP2A1, ATXN1L, BAZ1B, BBS5, BCKDK, BCL3, BLOC1S1, BMAL1, BRD2, BRPF1, BRS3, BSCL2, BSPRY,
BSX, BTK, C1QBP, CAPRIN1, CAV1, CBL, CBLIF, CBX1, CCDC7, CCDC80, CCR1, CCR6, CD28, CD300LF, CDH23, CDK5, CDKN1C, CEACAM1, CELSR3, CEP19, CES1, CGAS, CHAT, CHD7, CHRD,
CHRNA9, CHRNG, CIDEB, CIDEC, CISD2, CLIP3, CNOT3, COL1A1, COMT, CPAP, CPE, CREBBP, CRTC1, CRTC3, CSPG4, CTF1, CTNNB1, CUL7, CUX1, CYBB, CYLD, CYP1A2, DAAM1, DACH1, DBN1,
DBX1, DDAH1, DGAT1, DHCR7, DLG1, DLG2, DLG4, DLX2, DNASE1L2, DOCK1, DOK1, DUSP1, DVL2, DVL3, ECEL1, EDN1, EDN2, EDNRB, EGFL7, EGFR, EGLN2, EIF4E2, EIF4EBP1, ENTPD1, EP300,
EPAS1, EPHA3, EPM2A, EPO, ERBB2, ERBB3, ERRFI1, FABP3, FBXO11, FBXW8, FFAR3, FFAR4, FGF18, FGF21, FGF8, FGF9, FGFRL1, FGL1, FHL1, FKBP8, FOSL2, FOXA2, FOXG1, FOXO1, FST,
FSTL1, FTO, FZD3, GAD1, GBA1, GBX2, GHRL, GHSR, GIT1, GJA1, GNAS, GPD2, GPR12, GPR4, GPR50, GREM1, GRID2, GRIN1, GRIN2D, GSX2, HADH, HBA1, HDAC2, HIF1A, HIF1AN,
HIKESHI, HINT1, HLA-G, HMOX2, HOXA1, HOXA5, HPRT1, HRH3, HSPA1B, HSPA5, ICAM1, IFITM1, IFNG, IFT25, IFT27, IGF1R, IGF2R, IL10, IL13RA1, IL18, IL1R1, IL6, ILF3, INPPL1, INS,
INSM1, ITGB1, JAG2, JMJD6, JUN, KAT6A, KCNA5, KCNJ11, KCNJ2, KDM3A, KDM4C, KDM6B, KDM8, KIF5A, KIFAP3, KLF17, KLF3, KLF7, KMT5B, LAMA4, LBP, LCLAT1, LDB3, LEP, LEPR,
LEPROT, LGALS12, LGR5, LHX4, LHX5, LIF, LIPE, LMF1, LOX, LPCAT1, LPIN1, LPL, LRP2, LRP4, LTBP1, LUZP1, MAFB, MAN1A2, MAPK6, MAPK8, MAPK8IP1, MAPK8IP3, MARK4, MB, MC3R,
MC4R, MCHR1, MECOM, MEX3C, MFSD2A, MGLL, MINDY1, MIR378A, MKS1, MN1, MOGAT2, MSX1, MUC5B, MUSK, MYC, MYO6, MYO7A, MYOG, MYSM1, NAGA, NBEA, NCOA3, NCOR1, NCOR2, NDN,
NDST1, NEDD4L, NFIB, NFKB1, NIPSNAP1, NMU, NOS1, NOS3, NPAS3, NPBWR1, NPR2, NPY1R, NPY6RP, NR2C2, NR3C1, NRG1, NSUN2, OLIG3, OMA1, P2RX4, PASK, PAX3, PBX3, PDE10A, PDPN,
PDS5B, PDYN, PECAM1, PEDS1, PFKM, PHF14, PHOX2A, PHOX2B, PITX2, PKDCC, PLIN1, PLIN5, PLXND1, PMCH, PNPLA2, PNRC2, POLB, POMC, POU2F2, POU3F1, PPARGC1A, PPARGC1B, PPP5C, PRKAR2B, PRKCE,
PRMT3, PROP1, PROX1, PRPSAP2, PRRX1, PTF1A, PTHLH, RAD18, RAPGEF3, RB1, RBL1, RETREG3, RIPPLY3, RNF169, ROBO3, ROR1, ROR2, RSPO2, RUNX2, RYK, RYR1, SAFB, SAMD4A, SAP130, SCD,
SCN2A, SCNN1A, SERPINE1, SERTAD2, SETMAR, SFRP2, SFTPB, SIK3, SIRT1, SIRT3, SLC13A5, SLC16A1, SLC17A6, SLC18A3, SLC25A21, SLC25A25, SLC27A4, SLC27A5, SLC38A10, SLC5A3, SLC5A7, SMARCA4, SMPD3, SNIP1, SNTA1,
SNX5, SOD2, SOX10, SOX11, SOX18, SOX5, SP7, SPNS1, SPP1, SQSTM1, SRSF4, SS18, STAR, STAT1, STIM1, STK40, SYNE1, TAL1, TBC1D1, TBC1D4, TCF21, TCF7, TFRC, TGFB2, TGFB3,
TH, TICAM1, TLR2, TLR4, TLX3, TMEM38B, TMEM68, TMPRSS15, TMTC3, TNFAIP1, TNFRSF1B, TNKS, TRIP11, TRPS1, TTN, TYK2, UBE2B, UCP1, UMOD, USH1C, USP1, VDR, VEGFA, VGF, WDR47,
WHRN, WNT2, XBP1, XDH, XPNPEP1, XRCC2, YBX1, YDJC, YWHAE, YY1, ZC3HC1, ZEB1, ZFP36, ZNF148, ZNF704

Set: abnormal gas homeostasis
anomaly in the processes involved in the maintenance of an internal equilibrium of gaseous elements in animal tissues or blood (Mammalian Phenotype Ontology, MP_0003948)
Link: http://www.informatics.jax.org/searches/Phat.cgi?id=MP:0003948
